Organism: Homo sapiens
Source: Enrichr library Rummagene signatures
Set type: gene sets mined from supplementary tables of open-access papers
Resource: https://rummagene.com/

Labelled up (142):
- ARAP1 (ArfGAP with RhoGAP domain, ankyrin repeat and PH domain 1)
- RUSC2 (RUN and SH3 domain containing 2)
- TBCD (tubulin folding cofactor D)
- PARPBP (PARP1 binding protein)
- CCDC134 (coiled-coil domain containing 134)
- DUS2 (dihydrouridine synthase 2)
- PRKCSH (PRKCSH beta subunit of glucosidase II)
- UQCRHL (ubiquinol-cytochrome c reductase hinge protein like)
- CALR (calreticulin)
- PHC2 (polyhomeotic homolog 2)
- RAPGEF1 (Rap guanine nucleotide exchange factor 1)
- LYL1 (LYL1 basic helix-loop-helix family member)
- CTCF (CCCTC-binding factor)
- RIT1 (Ras like without CAAX 1)
- PPME1 (protein phosphatase methylesterase 1)
- POLR2J3 (RNA polymerase II subunit J3)
- CYP20A1 (cytochrome P450 family 20 subfamily A member 1)
- PTPN22 (protein tyrosine phosphatase non-receptor type 22)
- DCUN1D4 (defective in cullin neddylation 1 domain containing 4)
- MARK4 (microtubule affinity regulating kinase 4)
- ZNF670 (zinc finger protein 670)
- PDIA4 (protein disulfide isomerase family A member 4)
- ZNF423 (zinc finger protein 423)
- HIP1 (huntingtin interacting protein 1)
- RRP7A (ribosomal RNA processing 7 homolog A)
- RAB5A (RAB5A, member RAS oncogene family)
- KRT7 (keratin 7)
- ASAP2 (ArfGAP with SH3 domain, ankyrin repeat and PH domain 2)
- TRIO (trio Rho guanine nucleotide exchange factor)
- CFL1 (cofilin 1)
- MLLT1 (MLLT1 super elongation complex subunit)
- SLC4A7 (solute carrier family 4 member 7)
- TPRA1 (transmembrane protein adipocyte associated 1)
- RAB43 (RAB43, member RAS oncogene family)
- CHCHD10 (coiled-coil-helix-coiled-coil-helix domain containing 10)
- SPECC1 (sperm antigen with calponin homology and coiled-coil domains 1)
- SEMA4B (semaphorin 4B)
- NPHP4 (nephrocystin 4)
- SLC49A4 (solute carrier family 49 member 4)
- POLR2J2 (RNA polymerase II subunit J2)
- CLK3 (CDC like kinase 3)
- CCDC88C (coiled-coil and HOOK domain protein 88C)
- MYO9B (myosin IXB)
- DCAF8 (DDB1 and CUL4 associated factor 8)
- SFMBT2 (Scm like with four mbt domains 2)
- PLXND1 (plexin D1)
- EIF3I (eukaryotic translation initiation factor 3 subunit I)
- CCND1 (cyclin D1)
- TIPIN (TIMELESS interacting protein)
- PCSK5 (proprotein convertase subtilisin/kexin type 5)
- RRP7BP (ribosomal RNA processing 7 homolog B, pseudogene)
- EPSTI1 (epithelial stromal interaction 1)
- TMEM91 (transmembrane protein 91)
- HSPB1 (heat shock protein family B (small) member 1)
- PTGES3 (prostaglandin E synthase 3)
- PLEC (plectin)
- ARPC1B (actin related protein 2/3 complex subunit 1B)
- FAM53B (family with sequence similarity 53 member B)
- GRHPR (glyoxylate and hydroxypyruvate reductase)
- NMRAL1 (NmrA like redox sensor 1)
- RBM5 (RNA binding motif protein 5)
- MYLK (myosin light chain kinase)
- CHD9 (chromodomain helicase DNA binding protein 9)
- FARSA (phenylalanyl-tRNA synthetase subunit alpha)
- GNG5B (G protein subunit gamma 5B)
- NUP214 (nucleoporin 214)
- LCOR (ligand dependent nuclear receptor corepressor)
- DNMT3B (DNA methyltransferase 3 beta)
- TTLL1 (TTL family tubulin polyglutamylase complex subunit L1)
- ERBB2 (erb-b2 receptor tyrosine kinase 2)
- CCSER2 (coiled-coil serine rich protein 2)
- FADS2 (fatty acid desaturase 2)
- RPL8 (ribosomal protein L8)
- TRAF3 (TNF receptor associated factor 3)
- PTTG1IP (PTTG1 interacting protein)
- ZNF169 (zinc finger protein 169)
- HPS4 (HPS4 biogenesis of lysosomal organelles complex 3 subunit 2)
- RPS16 (ribosomal protein S16)
- DUSP16 (dual specificity phosphatase 16)
- GNB1 (G protein subunit beta 1)
- HMGA2 (high mobility group AT-hook 2)
- IFITM2 (interferon induced transmembrane protein 2)
- ABL1 (ABL proto-oncogene 1, non-receptor tyrosine kinase)
- IFITM3 (interferon induced transmembrane protein 3)
- XPO5 (exportin 5)
- MFN2 (mitofusin 2)
- ATAD2 (ATPase family AAA domain containing 2)
- PTPN9 (protein tyrosine phosphatase non-receptor type 9)
- SLC1A4 (solute carrier family 1 member 4)
- LARGE1 (LARGE xylosyl- and glucuronyltransferase 1)
- PPM1B (protein phosphatase, Mg2+/Mn2+ dependent 1B)
- ARF3 (ARF GTPase 3)
- ATM (ATM serine/threonine kinase)
- TNPO2 (transportin 2)
- RELB (RELB proto-oncogene, NF-kB subunit)
- SS18L1 (SS18L1 subunit of BAF chromatin remodeling complex)
- ITFG2 (integrin alpha FG-GAP repeat containing 2)
- DGKA (diacylglycerol kinase alpha)
- STK11 (serine/threonine kinase 11)
- DIAPH1 (diaphanous related formin 1)
- PRR12 (proline rich 12)
- CBL (Cbl proto-oncogene)
- PPP6R2 (protein phosphatase 6 regulatory subunit 2)
- PDXK (pyridoxal kinase)
- RAD18 (RAD18 E3 ubiquitin protein ligase)
- FTL (ferritin light chain)
- UBE2C (ubiquitin conjugating enzyme E2 C)
- EIF2S2 (eukaryotic translation initiation factor 2 subunit beta)
- SERPINE2 (serpin family E member 2)
- PPIA (peptidylprolyl isomerase A)
- DHDDS (dehydrodolichyl diphosphate synthase subunit)
- HSPG2 (heparan sulfate proteoglycan 2)
- TMX1 (thioredoxin related transmembrane protein 1)
- TTC7A (tetratricopeptide repeat domain 7A)
- ABCC1 (ATP binding cassette subfamily C member 1 (ABCC1 blood group))
- RPS19 (ribosomal protein S19)
- UTP18 (UTP18 small subunit processome component)
- GNG5 (G protein subunit gamma 5)
- GCN1 (GCN1 activator of EIF2AK4)
- H2AC7 (H2A clustered histone 7)
- DYSF (dysferlin)
- ZFR (zinc finger RNA binding protein)
- PTBP1 (polypyrimidine tract binding protein 1)
- POLR2J (RNA polymerase II subunit J)
- UBA1 (ubiquitin like modifier activating enzyme 1)
- RTN4IP1 (reticulon 4 interacting protein 1)
- MTO1 (mitochondrial tRNA translation optimization 1)
- BRF2 (BRF2 general transcription factor IIIB subunit)
- TRMT2B (tRNA methyltransferase 2B)
- PLK1 (polo like kinase 1)
- NFATC1 (nuclear factor of activated T cells 1)
- GAS2 (growth arrest specific 2)
- GDI2 (GDP dissociation inhibitor 2)
- STIL (STIL centriolar assembly protein)
- ITGAL (integrin subunit alpha L)
- RHOF (ras homolog family member F, filopodia associated)
- RPL14 (ribosomal protein L14)
- ATXN7 (ataxin 7)
- ANKRD27 (ankyrin repeat domain 27)
- PFKP (phosphofructokinase, platelet)
- UQCRH (ubiquinol-cytochrome c reductase hinge protein)
- PRXL2B (peroxiredoxin like 2B)

Gene list: PMC7066119-Data Sheet 1.Xls-Up BCT Vs BN-Unnamed 7
Study: PMC7066119
